# PMC3738137-bjc2013359x6.pdf-7-DMTF1 DMTF1

Organism: Homo sapiens
Source: Enrichr library Rummagene transcription factors
Set type: gene sets mined from supplementary tables of open-access papers
Resource: https://rummagene.com/

Genes (59):
ABLIM2, ACTRT1, AMPD3, ATP9A, CDC40, CELF2, CEP290, CEP57L1, CHGA, CHSY3, CLASP2, CLEC4A, CUL1, DDHD2, DDX4, DICER1, DLGAP5, DPCD, ELP3, EXOC1, FAM120B, HGF, KANSL1L, KDM4D, KDM4E,
KDM4F, KIF13B, KRT10, KRT9, MAT2B, MMP16, MVK, NAA16, NRG1, NRP1, PGM2L1, PIAS2, POC1A, POLK, PPP2R1B, PTGIS, RASSF6, RHBDF2, RHOBTB3, SFXN1, SHC4, SNX13, SUCO, SYTL3, TBC1D24,
TEKT4, TPCN1, TRIM17, TRO, TRPC6, TSGA10, TTC17, VPS53, WDR26

Study: PMC3738137
